# resistance to chemicals: decreased (amphotericin B)

Organism: Saccharomyces cerevisiae S288C
Source: Saccharomyces Genome Database phenotype annotations

Genes whose perturbation gives this phenotype (83):
- AAD14 (putative aryl-alcohol dehydrogenase): null, heterozygous diploid, systematic mutation set PMID:14718172
- AAT1 (aspartate transaminase AAT1): null, heterozygous diploid, systematic mutation set PMID:14718172
- ACC1 (acetyl-CoA carboxylase ACC1): null, heterozygous diploid, systematic mutation set PMID:14718172
- AFT2 (Aft2p): null, heterozygous diploid, systematic mutation set PMID:14718172
- AIM10 (putative proline--tRNA ligase AIM10): null, heterozygous diploid, systematic mutation set PMID:14718172
- AMN1 (Amn1p): null, classical genetics, null mutant is sensitized to AmB; displays prolonged adaptation and a declining capacity (stationary PMID:35361876
- AQY1 (Aqy1p): null, heterozygous diploid, systematic mutation set PMID:14718172
- ASH1 (DNA-binding transcription repressor ASH1): null, heterozygous diploid, systematic mutation set PMID:14718172
- ATG39 (Atg39p): null, heterozygous diploid, systematic mutation set PMID:14718172
- BLS1 (Bls1p): null, heterozygous diploid, systematic mutation set PMID:14718172
- BUD26 (Dubious open reading frame; unlikely to encode a functional protein, based on available experimental and comparative sequence data; not conserved in closely related Saccharomyces species; 1% of ORF overlaps the verified gene SNU56; diploid mutant displays a weak budding pattern phenotype in a systematic assay): null, heterozygous diploid, systematic mutation set PMID:14718172
- BUD6 (formin-mediated actin nucleation enhancer): null, heterozygous diploid, systematic mutation set PMID:14718172
- CAB1 (pantothenate kinase): reduction of function, classical genetics, permissive temperature (30°C), dramatic reduction in growth compared to wt where the growth was only slightly inhibited by this sub PMID:31409644
- CAJ1 (Caj1p): null, classical genetics, null mutant displays increased sensitivity to AmB, which is further exaggerated at 37 °C; significan PMID:39289920; overexpression, classical genetics, overexpression results in increased sensitivity to AmB PMID:39289920
- CIS3 (Cis3p): null, classical genetics PMID:18278564
- COX6 (cytochrome c oxidase subunit VI): null, heterozygous diploid, systematic mutation set PMID:14718172
- DPC25 (Dpc25p): null, heterozygous diploid, systematic mutation set PMID:14718172
- DPM1 (dolichyl-phosphate beta-D-mannosyltransferase): conditional, classical genetics, permissive temperature (23°C), 2-fold increase in sensitivity relative to wt PMID:20602334
- ECM22 (Ecm22p): reduction of function, systematic mutation set PMID:34663920
- EMW1 (tetratricopeptide repeat-containing protein EMW1): null, heterozygous diploid, systematic mutation set PMID:14718172
- ERG3 (C-5 sterol desaturase): null, classical genetics, minimum inhibitory concentration reduced to 1.8 μg/ml compared with 4 μg/ml in wt cells PMID:39094860
- ERG6 (sterol 24-C-methyltransferase): overexpression, classical genetics, minimum inhibitory concentration reduced to 0.9 μg/ml compared with 4 μg/ml in wt cells PMID:39094860
- FAS2 (trifunctional fatty acid synthase subunit FAS2): null, classical genetics PMID:10341423
- FLO11 (Flo11p): null, classical genetics, increased sensitivity to AmB relative to wt; reversed by overexpression of CHS2 PMID:39245192
- GSH1 (glutamate--cysteine ligase): null, classical genetics PMID:32295440
- GUF1 (GTPase GUF1): null, heterozygous diploid, systematic mutation set PMID:14718172
- HOG1 (mitogen-activated protein kinase HOG1): null, classical genetics PMID:32295440
- HOI1 (lipid homeostasis maintenance protein HOI1): null, classical genetics, increased sensitivity to amphotericin B, a drug which binds accessible ergosterol on the outer PM le PMID:41746219
- HPM1 (protein-histidine N-methyltransferase): null, classical genetics, YPD PMID:35609787
- INA17 (Ina17p): null, heterozygous diploid, systematic mutation set PMID:14718172
- LAF1 (Laf1p): null, classical genetics PMID:33255682
- LAM1 (Lam1p): null, classical genetics PMID:26001273; null, classical genetics, hypersensitive PMID:32612142
- LCL1 (Lcl1p): null, heterozygous diploid, systematic mutation set PMID:14718172
- LHP1 (tRNA maturation protein LHP1): reduction of function, systematic mutation set PMID:34663920
- MCK1 (serine/threonine/tyrosine protein kinase MCK1): reduction of function, systematic mutation set PMID:34663920
- MDM12 (ERMES complex subunit MDM12): null, heterozygous diploid, systematic mutation set PMID:14718172
- MET14 (adenylyl-sulfate kinase): null, heterozygous diploid, systematic mutation set PMID:14718172
- MIY3 (Miy3p): null, heterozygous diploid, systematic mutation set PMID:14718172
- MRPL15 (mitochondrial 54S ribosomal protein mL57 MRPL15): null, heterozygous diploid, systematic mutation set PMID:14718172
- MRS4 (Fe(2+) transporter): null, heterozygous diploid, systematic mutation set PMID:14718172
- NAM8 (Nam8p): null, heterozygous diploid, systematic mutation set PMID:14718172
- NFG1 (Nfg1p): null, heterozygous diploid, systematic mutation set PMID:14718172
- NSG1 (Nsg1p): reduction of function, systematic mutation set PMID:34663920
- PAM17 (Pam17p): null, heterozygous diploid, systematic mutation set PMID:14718172
- PGS1 (CDP-diacylglycerol--glycerol-3-phosphate 3-phosphatidyltransferase): null, classical genetics PMID:17702459
- PIN2 (Pin2p): null, heterozygous diploid, systematic mutation set PMID:14718172
- PMP3 (Pmp3p): null, heterozygous diploid, systematic mutation set PMID:14718172; null, classical genetics, 8-fold increase in sensitivity relative to wt; reversed by the addition of sphingolipid pathway inte PMID:25965669
- POM34 (Pom34p): null, heterozygous diploid, systematic mutation set PMID:14718172
- PRK1 (serine/threonine protein kinase PRK1): null, heterozygous diploid, systematic mutation set PMID:14718172
- PTK2 (protein kinase PTK2): null, classical genetics PMID:39230763
- RCY1 (Rcy1p): null, heterozygous diploid, systematic mutation set PMID:14718172
- RGP1 (Rgp1p): null, heterozygous diploid, systematic mutation set PMID:14718172
- ROT1 (Rot1p): null, heterozygous diploid, systematic mutation set PMID:14718172
- RQC2 (Rqc2p): null, heterozygous diploid, systematic mutation set PMID:14718172
- RSM25 (mitochondrial 37S ribosomal protein mS23 RSM25): null, heterozygous diploid, systematic mutation set PMID:14718172
- RVS161 (amphiphysin-like protein RVS161): null, classical genetics, 4-fold increase in sensitivity relative to wt PMID:25965669
- RVS167 (amphiphysin): null, classical genetics, 4-fold increase in sensitivity relative to wt PMID:25965669
- SAM4 (S-adenosylmethionine-homocysteine S-methyltransferase SAM4): null, heterozygous diploid, systematic mutation set PMID:14718172
- SEC28 (coatomer subunit epsilon): null, heterozygous diploid, systematic mutation set PMID:14718172
- SIP3 (Sip3p): null, classical genetics PMID:26001273; null, classical genetics, hypersensitive PMID:32612142
- SKN7 (kinase-regulated stress-responsive transcription factor SKN7): null, classical genetics PMID:32295440
- SNF1 (AMP-activated serine/threonine-protein kinase catalytic subunit SNF1): reduction of function, systematic mutation set PMID:34663920
- SPF1 (ion-transporting P-type ATPase SPF1): null, classical genetics PMID:30785834
- SSK1 (mitogen-activated protein kinase kinase kinase SSK1): null, classical genetics PMID:32295440
- SSY5 (Ssy5p): null, heterozygous diploid, systematic mutation set PMID:14718172
- THS1 (threonine--tRNA ligase THS1): null, heterozygous diploid, systematic mutation set PMID:14718172
- TIM17 (protein transporter TIM17): null, heterozygous diploid, systematic mutation set PMID:14718172
- TIM44 (protein translocase subunit TIM44): null, heterozygous diploid, systematic mutation set PMID:14718172
- TIR3 (Tir3p): null, heterozygous diploid, systematic mutation set PMID:14718172
- TLD1 (triglyceride-associated lipolysis regulator TLD1): null, classical genetics, sensitivity to AmB is reversed by 10 mM N-acetylcysteine, an antioxidant PMID:32295440; null, classical genetics PMID:34482605
- TRA1 (histone acetyltransferase TRA1): null, classical genetics PMID:37889998
- VPS38 (Vps38p): null, heterozygous diploid, systematic mutation set PMID:14718172
- VPS501 (sorting nexin family protein): null, heterozygous diploid, systematic mutation set PMID:14718172
- YAP1 (DNA-binding transcription factor YAP1): null, classical genetics PMID:32295440
- YDR230W: null, heterozygous diploid, systematic mutation set PMID:14718172
- YGR039W (uncharacterized protein): null, heterozygous diploid, systematic mutation set PMID:14718172
- YHL041W (uncharacterized protein): null, heterozygous diploid, systematic mutation set PMID:14718172
- YKL118W: null, heterozygous diploid, systematic mutation set PMID:14718172
- YPK1 (serine/threonine protein kinase YPK1): reduction of function, systematic mutation set PMID:34663920
- YSH1 (cleavage polyadenylation factor subunit YSH1): null, heterozygous diploid, systematic mutation set PMID:14718172
- YSP2 (Ysp2p): null, classical genetics, individual overexpression of StART-like domains from Ysp2p, Lam4p, Lam5p, Lam6p, or human GramD1a re PMID:26001273; null, classical genetics PMID:29263028; null, classical genetics, hypersensitive PMID:32612142
- YTA7 (chromatin segregase YTA7): null, heterozygous diploid, systematic mutation set PMID:14718172
- ZUO1 (zuotin): null, classical genetics, null mutant displays increased sensitivity to AmB PMID:39289920

Parent terms: is a resistance to chemicals: decreased
